Organism: Homo sapiens
Source: TransmiR v3, ChIP-seq

Level 1: binding at a predicted promoter (16):
- hsa-let-7a-1
- hsa-let-7d
- hsa-let-7f-1
- hsa-mir-10396a
- hsa-mir-10400
- hsa-mir-12136
- hsa-mir-1248
- hsa-mir-3153
- hsa-mir-3190
- hsa-mir-3648-2
- hsa-mir-5087
- hsa-mir-5693
- hsa-mir-612
- hsa-mir-6529
- hsa-mir-6743
- hsa-mir-7-3

Level 2: binding at a promoter supported by high-throughput data (13):
- hsa-mir-301a
- hsa-mir-3162
- hsa-mir-324
- hsa-mir-3940
- hsa-mir-4485
- hsa-mir-454
- hsa-mir-4748
- hsa-mir-5695
- hsa-mir-638
- hsa-mir-6748
- hsa-mir-6793
- hsa-mir-7974
- hsa-mir-937

Transcription factor: CSNK2A1 (casein kinase 2 alpha 1)
